microRNA set: hsa05223 Non small cell lung cancer
Species: Homo sapiens
Database: miEAA, miRWalk Pathways mature

microRNAs (177):
hsa-let-7a-5p, hsa-let-7b, hsa-let-7b-5p, hsa-let-7c-5p, hsa-let-7f-5p, hsa-let-7g-5p, hsa-miR-1-3p, hsa-miR-100-5p, hsa-miR-101-3p, hsa-miR-103a-3p, hsa-miR-106a-5p, hsa-miR-106b-5p, hsa-miR-107, hsa-miR-10a-5p, hsa-miR-10b-5p, hsa-miR-122-5p, hsa-miR-124-3p, hsa-miR-125a-5p, hsa-miR-125b-5p, hsa-miR-126-3p, hsa-miR-128-3p, hsa-miR-1285-3p, hsa-miR-129-5p, hsa-miR-1296-5p, hsa-miR-1303,
hsa-miR-130b-3p, hsa-miR-132-3p, hsa-miR-133a-3p, hsa-miR-133b, hsa-miR-137-3p, hsa-miR-141-3p, hsa-miR-143-3p, hsa-miR-145-5p, hsa-miR-146a-5p, hsa-miR-146b-5p, hsa-miR-148b-3p, hsa-miR-149-3p, hsa-miR-149-5p, hsa-miR-150-5p, hsa-miR-152-3p, hsa-miR-155-5p, hsa-miR-15a-5p, hsa-miR-15b-5p, hsa-miR-16-1-3p, hsa-miR-16-2-3p, hsa-miR-16-5p, hsa-miR-17-3p, hsa-miR-17-5p, hsa-miR-181a-5p, hsa-miR-181b-5p,
hsa-miR-181c-5p, hsa-miR-181d-5p, hsa-miR-182-5p, hsa-miR-183-5p, hsa-miR-184, hsa-miR-185-5p, hsa-miR-186-5p, hsa-miR-18a-3p, hsa-miR-191-5p, hsa-miR-1914-3p, hsa-miR-192-5p, hsa-miR-193b-3p, hsa-miR-195-5p, hsa-miR-196a-5p, hsa-miR-197-3p, hsa-miR-199a-3p, hsa-miR-199a-5p, hsa-miR-199b-5p, hsa-miR-19a-3p, hsa-miR-19b-1-5p, hsa-miR-19b-3p, hsa-miR-200b-3p, hsa-miR-203a-3p, hsa-miR-205-5p, hsa-miR-20a-5p,
hsa-miR-21-5p, hsa-miR-210-3p, hsa-miR-212-3p, hsa-miR-214-3p, hsa-miR-215-5p, hsa-miR-217-5p, hsa-miR-218-5p, hsa-miR-22-3p, hsa-miR-221-3p, hsa-miR-222-3p, hsa-miR-223-3p, hsa-miR-23a-3p, hsa-miR-23b-3p, hsa-miR-24-2-5p, hsa-miR-24-3p, hsa-miR-25-3p, hsa-miR-26a-5p, hsa-miR-26b-5p, hsa-miR-27a-3p, hsa-miR-28-5p, hsa-miR-296-3p, hsa-miR-296-5p, hsa-miR-29a-3p, hsa-miR-29b-3p, hsa-miR-29c-3p,
hsa-miR-301b-3p, hsa-miR-302a-3p, hsa-miR-302b-3p, hsa-miR-302c-3p, hsa-miR-302d-3p, hsa-miR-30a-3p, hsa-miR-30a-5p, hsa-miR-30c-5p, hsa-miR-30d-5p, hsa-miR-32-5p, hsa-miR-320a-3p, hsa-miR-320b, hsa-miR-324-5p, hsa-miR-326, hsa-miR-330-3p, hsa-miR-330-5p, hsa-miR-331-3p, hsa-miR-335-5p, hsa-miR-338-3p, hsa-miR-346, hsa-miR-34a-5p, hsa-miR-34b-3p, hsa-miR-34b-5p, hsa-miR-34c-5p, hsa-miR-362-3p,
hsa-miR-365a-3p, hsa-miR-373-3p, hsa-miR-374b-5p, hsa-miR-375-3p, hsa-miR-376a-3p, hsa-miR-378a-3p, hsa-miR-378a-5p, hsa-miR-380-5p, hsa-miR-423-3p, hsa-miR-423-5p, hsa-miR-424-5p, hsa-miR-425-5p, hsa-miR-433-3p, hsa-miR-449a, hsa-miR-449b-5p, hsa-miR-451a, hsa-miR-454-3p, hsa-miR-455-3p, hsa-miR-483-5p, hsa-miR-484, hsa-miR-485-5p, hsa-miR-497-5p, hsa-miR-503-5p, hsa-miR-504-5p, hsa-miR-505-3p,
hsa-miR-519d-3p, hsa-miR-520b-3p, hsa-miR-542-5p, hsa-miR-548d-3p, hsa-miR-559, hsa-miR-605-5p, hsa-miR-608, hsa-miR-612, hsa-miR-615-3p, hsa-miR-622, hsa-miR-625-5p, hsa-miR-675-5p, hsa-miR-7-5p, hsa-miR-708-5p, hsa-miR-744-3p, hsa-miR-744-5p, hsa-miR-766-3p, hsa-miR-769-5p, hsa-miR-877-3p, hsa-miR-9-5p, hsa-miR-92a-3p, hsa-miR-92b-3p, hsa-miR-93-3p, hsa-miR-93-5p, hsa-miR-96-5p,
hsa-miR-98-5p, hsa-miR-99a-5p
